Set: TG(20:3n6/14:0/22:5(7Z,10Z,13Z,16Z,19Z))
Species: Homo sapiens
Database: Harmonizome dataset HMDB Metabolites of Enzymes
Link: http://www.hmdb.ca/metabolites/HMDB53662
Set type: metabolite
Association: protein-metabolite associations by manual literature curation
Measurement: association by literature curation

Genes (34):
- APOA4 (apolipoprotein A4)
- DGAT2 (diacylglycerol O-acyltransferase 2)
- APOE (apolipoprotein E)
- CES1 (carboxylesterase 1)
- CETP (cholesteryl ester transfer protein)
- LIPE (lipase E, hormone sensitive type)
- PNPLA4 (patatin like domain 4, phospholipase and triacylglycerol lipase)
- CPT1A (carnitine palmitoyltransferase 1A)
- APOA5 (apolipoprotein A5)
- LPL (lipoprotein lipase)
- MOGAT3 (monoacylglycerol O-acyltransferase 3)
- MGLL (monoglyceride lipase)
- MTTP (microsomal triglyceride transfer protein)
- CPT1B (carnitine palmitoyltransferase 1B)
- APOB (apolipoprotein B)
- PNPLA3 (patatin like domain 3, 1-acylglycerol-3-phosphate O-acyltransferase)
- PLB1 (phospholipase B1)
- LIPG (lipase G, endothelial type)
- MOGAT1 (monoacylglycerol O-acyltransferase 1)
- CEL (carboxyl ester lipase)
- PNLIPRP1 (pancreatic lipase related protein 1)
- P4HB (prolyl 4-hydroxylase subunit beta)
- LIPF (lipase F, gastric type)
- LIPA (lipase A, lysosomal acid type)
- LIPC (lipase C, hepatic type)
- SLC27A1 (solute carrier family 27 member 1)
- PNLIP (pancreatic lipase)
- CD36 (CD36 molecule (CD36 blood group))
- CPT2 (carnitine palmitoyltransferase 2)
- DGAT1 (diacylglycerol O-acyltransferase 1)
- APOA1 (apolipoprotein A1)
- MOGAT2 (monoacylglycerol O-acyltransferase 2)
- PNLIPRP2 (pancreatic lipase related protein 2 (gene/pseudogene))
- APOC3 (apolipoprotein C3)
